# Cryptococcosis

Organism: Homo sapiens
Source: Enrichr library Rare Diseases GeneRIF ARCHS4 Predictions
Set type: genes associated with a disease
Resource: https://www.ncbi.nlm.nih.gov/gene/about-generif

Genes (200):
ABTB1, AC018755.18, ACSL1, ADA2, ADAM8, ADCY7, ADGRE2, ADGRE3, ADGRE5, ADGRG3, AKNA, ALOX5, AOAH, AP5B1, APBB1IP, APOBEC3A, APOBR, AQP9, ARAP1, ARHGAP25, ARHGAP27, ARHGAP30, ARHGAP45, ARHGAP9, ARRB2,
ATG16L2, BCL3, BCL6, C5AR1, CASP4, CCR1, CD14, CD300LB, CD4, CD53, CDC42SE1, CEACAM3, CFP, CHST15, CLEC12A, CLEC4E, CLEC7A, CORO1A, COTL1, CPPED1, CSF2RB, CTSS, CXCR1, CXCR2, CYBB,
CYTH1, CYTH4, DOK3, DPEP2, EFHD2, EHBP1L1, ELF4, EVI2B, FCER1G, FCGR2C, FCGR3A, FFAR2, FGD3, FGL2, FGR, FMNL1, FPR1, FPR2, GBP2, GLIPR2, GLT1D1, GMIP, GNAI2, GPSM3, HCK,
HCLS1, HK3, HLA-A, HLA-B, HLA-C, HLA-E, HRH2, ICAM3, IFNGR2, IGSF6, IL10RA, IL17RA, IL6R, IRF1, ITGAM, ITGAX, JAML, LAPTM5, LCP1, LCP2, LGALS9, LILRA1, LILRA2, LILRA5, LILRA6,
LILRB2, LILRB3, LITAF, LRRC25, LSP1, LYN, MAN2B1, MCL1, MGAT1, MMP25, MNDA, MOB3A, MPEG1, MX2, MXD1, MYD88, MYO1F, MYO9B, NADK, NBEAL2, NCF1, NCF1B, NCF1C, NCF2, NCF4,
NFAM1, NINJ1, NLRC4, NOD2, OSCAR, P2RY13, PIK3AP1, PIK3CD, PIK3R5, PILRA, PLBD1, PLCB2, PLEKHO2, PPM1M, PPP1R18, PRKCD, PSTPIP1, PTAFR, PTPN6, R3HDM4, RASGRP4, RASSF2, RASSF5, RELT, RHOG,
RIN3, RNF149, RNF19B, RPS6KA1, SBNO2, SECTM1, SELPLG, SHKBP1, SIGLEC14, SIGLEC5, SIGLEC9, SIPA1, SIRPA, SIRPB1, SIRPB2, SLC11A1, SLC15A3, SLC43A2, SMAP2, SPI1, STAT6, STK40, STX11, STXBP2, TAP1,
TBXAS1, TCIRG1, THEMIS2, TLR1, TLR2, TLR4, TLR8, TMEM127, TMEM71, TNFAIP2, TNFRSF10C, TNFRSF1B, TREM1, TREML2, TRIM25, TYMP, TYROBP, UNC93B1, VASP, VAV1, VNN2, VSIR, WAS, WIPF1, ZDHHC18
